# xanthine catabolic process (GO:0009115)

Organism: Homo sapiens
Source: miEAA, GO Annotations indirect mature

microRNAs (1):
hsa-miR-26b-5p
